Organism: Homo sapiens
Source: LncTarD

Negatively regulated targets (2):
- GAS5 (growth arrest specific 5): Cervical cancer, cell migration(+);cell invasion(+); PMID 32105659
- TONSL-AS1 (TONSL antisense RNA 1): Hepatocellular carcinoma, transcriptional regulation, cell proliferation(-); PMID 34630715

Regulator (lncRNA or gene): miR-135a
